# maintenance of protein location

Organism: Canis lupus familiaris
Source: Gene Ontology annotations
Aspect: biological process
Evidence codes: IEA electronic annotation

Any process in which a protein is maintained in a location and prevented from moving elsewhere. These include sequestration, stabilization to prevent transport elsewhere and the active retrieval of proteins that do move away.

Genes annotated directly (2):
- CHRD (chordin): involved in, IEA
- SP100 (SP100 nuclear antigen): involved in, IEA

Further genes annotated to more specific terms (36):
ANK3, ARL2BP, TAF8, OS9, A0A8I3N044, HSPA5, PINK1, COG7, VPS13A, INSIG2, ANKRD13C, KDELR1, TOPORS, RER1, HK2, SRGN, CCDC88A, ERLEC1, SUN1, FREY1, LOC609055, SKP1, SUN2, INSIG1, SORL1,
HK1, MDFI, KDELR2, A0A8I3S7W7, SYNE1, VPS13C, RIT2, KDELR3, TAF3, SUPT7L, TSPO

Identifier: GO:0045185
Parent terms: is a maintenance of location; part of intracellular protein localization
Child terms with annotated genes: maintenance of protein location in cell (37)
